KRTAP5-9
Homo sapiens, Harmonizome dataset Pathway Commons Protein-Protein Interactions

keratin associated protein 5-9.  (NCBI Entrez Gene Database, 3846)

Link: http://www.ncbi.nlm.nih.gov/gene/3846
Set type: interacting protein
Association: protein-protein associations from low-throughput or high-throughput protein-protein interaction data
Measurement: association by data aggregation

Genes (8):
ABHD17A, SPG7, CTSZ, RNF111, CREB5, TYRO3, HOXA1, NTN4
